Organism: Homo sapiens
Source: DisGeNET, all sources
Class: Acquired Abnormality

Score 0.1 to 0.3 (71):
- ACTA1 (actin alpha 1, skeletal muscle)
- ATR (ATR checkpoint kinase)
- CAPN3 (calpain 3)
- COL6A1 (collagen type VI alpha 1 chain)
- COL6A2 (collagen type VI alpha 2 chain)
- COL6A3 (collagen type VI alpha 3 chain)
- COL12A1 (collagen type XII alpha 1 chain)
- CPT2 (carnitine palmitoyltransferase 2)
- SLC26A2 (solute carrier family 26 member 2)
- EMD (emerin)
- ERCC6 (ERCC excision repair 6, chromatin remodeling factor)
- FBN2 (fibrillin 2)
- FHL1 (four and a half LIM domains 1)
- FLNA (filamin A)
- GJB2 (gap junction protein beta 2)
- ITGA7 (integrin subunit alpha 7)
- LIFR (LIF receptor subunit alpha)
- LMNA (lamin A/C)
- MYH3 (myosin heavy chain 3)
- MYL2 (myosin light chain 2)
- DDR2 (discoidin domain receptor tyrosine kinase 2)
- PIK3C2A (phosphatidylinositol-4-phosphate 3-kinase catalytic subunit type 2 alpha)
- PITX1 (paired like homeodomain 1)
- PLOD2 (procollagen-lysine,2-oxoglutarate 5-dioxygenase 2)
- PSEN1 (presenilin 1)
- PSMB8 (proteasome 20S subunit beta 8)
- PYCR1 (pyrroline-5-carboxylate reductase 1)
- ALDH18A1 (aldehyde dehydrogenase 18 family member A1)
- SLC6A9 (solute carrier family 6 member 9)
- SNRPB (small nuclear ribonucleoprotein polypeptides B and B1)
- TBX15 (T-box transcription factor 15)
- TFAP2A (transcription factor AP-2 alpha)
- TPM2 (tropomyosin 2)
- TPM3 (tropomyosin 3)
- WNT7A (Wnt family member 7A)
- PLA2G6 (phospholipase A2 group VI)
- PLOD3 (procollagen-lysine,2-oxoglutarate 5-dioxygenase 3)
- HACD1 (3-hydroxyacyl-CoA dehydratase 1)
- LARGE1 (LARGE xylosyl- and glucuronyltransferase 1)
- CRLF1 (cytokine receptor like factor 1)
- ECEL1 (endothelin converting enzyme like 1)
- CHST3 (carbohydrate sulfotransferase 3)
- RUBCN (rubicon autophagy regulator)
- PTDSS1 (phosphatidylserine synthase 1)
- ERLIN2 (ER lipid raft associated 2)
- SYNE2 (spectrin repeat containing nuclear envelope protein 2)
- SYNE1 (spectrin repeat containing nuclear envelope protein 1)
- SIK3 (SIK family kinase 3)
- NIPBL (NIPBL cohesin loading factor)
- B3GAT3 (beta-1,3-glucuronyltransferase 3)
- MAP3K20 (mitogen-activated protein kinase kinase kinase 20)
- P4HTM (prolyl 4-hydroxylase, transmembrane)
- SLC29A3 (solute carrier family 29 member 3)
- SELENON (selenoprotein N)
- TRPV4 (transient receptor potential cation channel subfamily V member 4)
- FKBP10 (FKBP prolyl isomerase 10)
- SLC39A8 (solute carrier family 39 member 8)
- IRF2BPL (interferon regulatory factor 2 binding protein like)
- TMEM43 (transmembrane protein 43)
- SRD5A3 (steroid 5 alpha-reductase 3)
- SPRTN (SprT-like N-terminal domain)
- PIGY (phosphatidylinositol glycan anchor biosynthesis class Y)
- SCARF2 (scavenger receptor class F member 2)
- ANTXR2 (ANTXR cell adhesion molecule 2)
- ADSS1 (adenylosuccinate synthase 1)
- ESCO2 (establishment of sister chromatid cohesion N-acetyltransferase 2)
- LGI4 (leucine rich repeat LGI family member 4)
- ANO5 (anoctamin 5)
- NALCN (sodium leak channel, non-selective)
- KY (kyphoscoliosis peptidase)
- RNU4ATAC (RNA, U4atac small nuclear)

Score below 0.1, mostly text-mined (2):
BGN ROM1

Disease: Flexion contracture - elbow
UMLS: C0409338
